late endosome to vacuole transport
Candidozyma auris, Gene Ontology annotations

The directed movement of substances from late endosomes to the vacuole. In yeast, after transport to the prevacuolar compartment, endocytic content is delivered to the late endosome and on to the vacuole. This pathway is analogous to endosome to lysosome transport.

Identifier: GO:0045324
Parent terms: is a vacuolar transport; is a vesicle-mediated transport
Child terms with annotated genes: late endosome to vacuole transport via multivesicular body sorting pathway (11)
Aspect: biological process
Evidence codes: IEA electronic annotation

Genes annotated directly: acts upstream of or within, IEA (4):
- B9J08_002337
- B9J08_002431
- B9J08_002455
- B9J08_004392

Further genes annotated to more specific terms (7):
B9J08_002996 B9J08_003243 B9J08_003335 B9J08_004068 B9J08_004240 B9J08_004371 B9J08_004948
